microRNA set: GO0004674 protein serine threonine kinase activity
Species: Mus musculus
Database: miEAA, miRWalk GO mature

microRNAs (67):
- mmu-let-7b-5p
- mmu-mir-100
- mmu-miR-101a-3p
- mmu-miR-103-3p
- mmu-miR-106a-5p
- mmu-miR-106b-5p
- mmu-miR-122-5p
- mmu-miR-124-3p
- mmu-miR-125b-5p
- mmu-miR-134-5p
- mmu-miR-136-5p
- mmu-mir-137
- mmu-miR-140-5p
- mmu-miR-141-3p
- mmu-miR-143-3p
- mmu-miR-145a-5p
- mmu-miR-146a-5p
- mmu-miR-148a-3p
- mmu-miR-148b-3p
- mmu-miR-149-5p
- mmu-miR-152-3p
- mmu-miR-155-5p
- mmu-miR-15a-5p
- mmu-miR-17-5p
- mmu-miR-181a-5p
- mmu-miR-181b-5p
- mmu-miR-183-5p
- mmu-miR-190a-5p
- mmu-miR-191-5p
- mmu-miR-195a-5p
- mmu-miR-199b-3p
- mmu-miR-19b-3p
- mmu-miR-1a-3p
- mmu-miR-200b-3p
- mmu-miR-200c-3p
- mmu-miR-204-5p
- mmu-miR-205-5p
- mmu-miR-20a-5p
- mmu-miR-20b-5p
- mmu-miR-210-3p
- mmu-miR-219a-5p
- mmu-miR-223-3p
- mmu-miR-24-3p
- mmu-miR-26a-5p
- mmu-miR-297a-5p
- mmu-miR-29b-3p
- mmu-miR-301b-3p
- mmu-miR-30d-5p
- mmu-miR-30e-5p
- mmu-miR-31-5p
- mmu-miR-324-3p
- mmu-miR-340-5p
- mmu-miR-34b-5p
- mmu-miR-362-5p
- mmu-miR-370-3p
- mmu-miR-425-5p
- mmu-miR-451a
- mmu-miR-455-3p
- mmu-miR-503-5p
- mmu-miR-511-3p
- mmu-miR-541-5p
- mmu-miR-709
- mmu-miR-758-3p
- mmu-miR-7b-5p
- mmu-miR-9-5p
- mmu-miR-92a-3p
- mmu-miR-93-5p
